# positive regulation of RNA metabolic process

Organism: Canis lupus familiaris
Source: Gene Ontology annotations
Aspect: biological process
Further genes annotated only to more specific terms: 1187
Evidence codes: IEA electronic annotation

Any process that activates or increases the frequency, rate or extent of the chemical reactions and pathways involving RNA.

Genes annotated directly (1):
- TTC5 (tetratricopeptide repeat domain 5): involved in, IEA

Identifier: GO:0051254
Synonyms: positive regulation of RNA metabolism; up regulation of RNA metabolic process; up-regulation of RNA metabolic process; upregulation of RNA metabolic process
Parent terms: is a positive regulation of macromolecule metabolic process; is a regulation of RNA metabolic process
Regulates: positively regulates RNA metabolic process
Child terms with annotated genes: positive regulation of mitochondrial RNA catabolic process (3); RNA destabilization (54); positive regulation of RNA biosynthetic process (1116); positive regulation of mRNA metabolic process (72); positive regulation of rRNA processing (6); positive regulation of miRNA metabolic process (34)
